Organism: Homo sapiens
Source: Enrichr library Jensen DISEASES
Set type: genes associated with a disease
Resource: http://diseases.jensenlab.org/

Genes (9):
ATP2B3, EGFL6, NEXN, PCLO, MON1B, LINC-PINT, SLC25A19, LMAN2L, RPS24

Gene list: Detrusor sphincter dyssynergia
